Gene list: Na+
Species: Homo sapiens
Database: Harmonizome dataset Guide to Pharmacology Chemical Ligands of Receptors
Link: http://www.guidetopharmacology.org/GRAC/LigandDisplayForward?ligandId=2340
Set type: ligand (chemical)
Association: receptor-ligand (chemical) associations by expert curation
Measurement: association by literature curation

Genes (7):
- KCNT1 (potassium sodium-activated channel subfamily T member 1)
- KCNJ6 (potassium inwardly rectifying channel subfamily J member 6)
- KCNJ5 (potassium inwardly rectifying channel subfamily J member 5)
- KCNB1 (potassium voltage-gated channel subfamily B member 1)
- KCNJ3 (potassium inwardly rectifying channel subfamily J member 3)
- KCNT2 (potassium sodium-activated channel subfamily T member 2)
- TRPM3 (transient receptor potential cation channel subfamily M member 3)
